LINC00963
Homo sapiens, miEAA, NPInter precursor

microRNAs (3):
- hsa-mir-148b
- hsa-mir-148a
- hsa-mir-98
